DCN (Homo sapiens): relations recorded in curated interaction databases

DCN interacts with ADARB1 (IntAct) [PMID 35914814]; AHSG (BioGRID/HPRD) [PMID 12071714]; ATF2 (BIND) [PMID 15546613]; BCL6 (BIND) [PMID 15531890]; BMP1 (IntAct) [PMID 20026052]; BRCA1 (BioGRID) [PMID 22990118]; C1QA (BioGRID/HPRD) [PMID 1431141]; CCN4 (HPRD) [PMID 11598131]; CHSY1 (IntAct/BioGRID) [PMID 26186194, 28514442, 33961781]; CNPY3 (BioGRID) [PMID 33961781]; COL14A1 (BioGRID/HPRD) [PMID 9252349]; COL1A1 (HPRD) [PMID 8595806, 9675033]; COL1A2 (HPRD) [PMID 8595806, 9675033]; COL4A1 (HPRD) [PMID 10382266]; COL4A3 (HPRD) [PMID 10382266]; COL4A4 (HPRD) [PMID 10382266]; COL4A5 (HPRD) [PMID 10382266]; COL4A6 (HPRD) [PMID 10382266]; COL5A1 (HPRD) [PMID 8440685, 8595806]; COL6A1 (BioGRID) [PMID 1544908]; CREBBP (BIND) [PMID 15616580]; CTBP2 (BioGRID) [PMID 30585266]; DPT (HPRD) [PMID 9895299]; E2F1 (BIND) [PMID 11799066, 11799067]; E2F4 (BIND) [PMID 11799066, 11799067, 15525513, 15782160].
DCN interacts with EGFR (BioGRID/HPRD) [PMID 9988678, 12105206]; ELN (BioGRID/HPRD) [PMID 11723132]; ELP3 (BIND) [PMID 15616580]; FAM20B (IntAct) [PMID 25331875, 25789606]; FBN1 (HPRD) [PMID 10793130]; FGF2 (IntAct) [PMID 24447999]; FLNA (BioGRID/HPRD) [PMID 12106908]; FN1 (IntAct/HPRD) [PMID 1468447, 1747115]; FOXO3 (BIND) [PMID 15084260]; H3-3A (BIND) [PMID 15616580]; H3-3B (BIND) [PMID 15616580]; H3-4 (BIND) [PMID 16025112]; H4C1 (BIND) [PMID 15616580]; H4C11 (BIND) [PMID 15616580]; H4C12 (BIND) [PMID 15616580]; H4C13 (BIND) [PMID 15616580]; H4C14 (BIND) [PMID 15616580]; H4C15 (BIND) [PMID 15616580]; H4C16 (BIND) [PMID 15616580]; H4C2 (BIND) [PMID 15616580]; H4C3 (BIND) [PMID 15616580]; H4C4 (BIND) [PMID 15616580]; H4C5 (BIND) [PMID 15616580]; H4C6 (BIND) [PMID 15616580]; H4C8 (BIND) [PMID 15616580].
DCN interacts with H4C9 (BIND) [PMID 15616580]; IGF2 (IntAct) [PMID 24389353]; INS (IntAct) [PMID 24389353]; INSR (IntAct) [PMID 24389353]; ITIH2 (BioGRID) [PMID 33961781]; JUN (BIND) [PMID 15546613]; KLHL17 (IntAct/BioGRID) [PMID 26186194, 28514442, 33961781]; KMT2A (BIND) [PMID 15960974]; LONP2 (BioGRID) [PMID 26186194]; MET (BioGRID) [PMID 19433454]; MMP2 (HPRD) [PMID 9148753]; MMP3 (HPRD) [PMID 9148753]; MMP7 (HPRD) [PMID 9148753]; MSX2 (BioGRID) [PMID 35356984]; MYC (BIND) [PMID 12857727]; NCOR1 (BIND) [PMID 15531890]; NCOR2 (BIND) [PMID 15531890]; NR3C1 (BioGRID) [PMID 31182584]; PITX1 (BIND) [PMID 15960973]; PLA2G2A (BioGRID/HPRD) [PMID 10747008]; PLAT (BioGRID) [PMID 26186194]; PPP1CA (IntAct) [PMID 25593058]; RBL2 (BIND) [PMID 15525513]; SF1 (BioGRID) [PMID 34133714]; SFTPD (BioGRID/HPRD) [PMID 12730206].
DCN interacts with SMARCA4 (BIND) [PMID 15616580]; SMARCA5 (BIND) [PMID 15616580]; SP1 (BIND) [PMID 15550242]; SSRP1 (BIND) [PMID 15616580]; STAT5A (BIND) [PMID 15735688]; TGFB1 (BioGRID/HPRD) [PMID 7638106, 7798269, 8093006, 9675033]; TGFB2 (BioGRID) [PMID 9675033]; THBS1 (HPRD) [PMID 9328841]; TNF (BioGRID/HPRD) [PMID 12387878]; TP53 (BIND) [PMID 15735750, 15897882, 16009130]; ZBTB33 (BioGRID) [PMID 26186194].